Organism: Homo sapiens
Source: Harmonizome dataset Allen Brain Atlas Prenatal Human Brain Tissue Gene Expression Profiles
Set type: tissue
Association: gene-tissue associations by differential expression of gene across tissues
Measurement: gene expression by microarray

High expression (1637):
CAPZA3 MS4A2 CPSF4L MOGAT3 ZC3HAV1L AP2A1 PTPN1 ARF1 ARPC3 RPSAP15 NRF1 PGAP3 PAX8-AS1 ATMIN DLL4 FAM174B JPT1 TBCB SETD4 AP3S2 DPP6 TUBB8 CXCL1 OR8H2 AGK
ARPC3P3 ZC3H12D GFUS KIFC3 LHFPL2 TYR ADPRHL1 BOK MYL12B MRNIP OXCT2 TAF6 STUB1 PHF24 ASB12 FNDC3A TEPSIN SQSTM1 ENTPD6 LETM2 NCR1 GALNT11 CLPTM1 SEL1L2 ARMC12
LONP2 KCNMB4 CXCR3 FKBP1B STAC FLCN PPP1R9B P2RX5 MATCAP1 HPS1 SPATA31F3 PALM3 DECR2 ELMO2 LSM4 LINC00421 HES2 NUB1 CABYR WIPI2 NT5C3B OR6C2 BDKRB1 RNF7 GBA1LP
SERPINB9P1 GNA15 CAP1 PRDM15 SLC34A1 DDX3Y EEF1A1P9 PJA1 FUCA1 TXNL4A TMEM203 PRKRIP1 TFCP2L1 FUT5 ODF1 UBE2Q1 SLC39A7 CCDC149 NHP2 EXOC3L4 XAB2 FOXK1 FTO ZNF296 KRT17
ANKRD20A7P MTFMT SPRED2 RRP36 ARL16 CDC42EP2 MRPS11 PRMT2 FSCN2 SLC75A1 PPP5C CLN3 TCTA DCTN5 KAT2A CHLSN PLXND1 NARF ZNF793 ZDHHC16 TMEM266 MMP10 TRAPPC4 THOC5 SHISA5
MAP2K7 CLIC6 NEIL2 OR1S2 ABCC10 MPZL1 GABRP STK25 LOC148430 BABAM1 C11orf24 ARFGAP2 GANC PEX11B KRT8P41 CROCC RPSAP9 CLUH CDIPT PPP2R2D GUCA2A KIAA1191 LINC00852 CDHR3 SLC23A2
CNOT10 EFNB1 LINC00265 MYDGF CCDC32 DGKD PHLDA2 OCSTAMP BMERB1 MFSD12 OR2J2 LINGO1 TANGO2 SFTPD ACAD9 CARS2 PODXL2 SSU72 MOSMO FAM184B ZNF354C OCRL CALM1 CRCT1 PSMD5
SEMA4F CORO1A SACK1F PTPRA GSTM3 LRTM3 PRDM11 NHSL2 SLC7A9 GPR119 CCT7 SLC25A1 CKAP5 ZNF648 PRRG4 ZNF142 VPS26B CCNQ LINC00174 LOC100131482 RASL11B LRRC20 DPM2 ZNF554 VPS25
PROSER2 AP5B1 ZDHHC7 ATAD3B LRFN4 RNF32 SAP30BP RAI1 VPS37C SLC25A45 LINC01547 LRRC37A17P RPL4 LRRC74BNL PIK3C2G CCM2 DPAGT1 TMPPE ADRB3 FARSB SPANXA2-OT1 ANAPC5 IFNGR2 STKLD1 STUM
KCNH7 CLIP2 STK36 MBOAT7 CAMLG TRIM68 DOLPP1 THPO TSPAN16 TMEM105 HMGB3 FTH1P14 CD99L2 LOC729603 PABPC3 EIF4G1 LINC00921 TRIM72 KRTAP21-1 APBB1 KRT18P55 ARRDC2 B4GALT2 PPP3R1 AFG1L
SDE2 PSMC1 OXTR BHLHE40 LETM1 EID2B HSD11B1L SLC39A13 TRIM16 UQCRC2 RABL2B LINC01061 SEMA7A IFNL2 GBA2 MPND TUBB MTFP1 GABARAPL2 EXO5 DCN MYADM GLYATL1P2 GLP2R LOC613038
PAQR7 DEAF1 MVB12B KAT14 MTCH1 JTB NCBP2AS2 FHOD3 TUBG2 TBC1D20 RPUSD2 ST6GALNAC6 RAB23 FST INSR HOXA11 CELF3 TTC36 RANBP9 LMTK1 SLC35E1 CALM3 GNAZ ABHD12 MYORG
GSTA4 RTCA LONRF2 KRTAP10-2 AMELY VLDLR-AS1 SH3BP1 PPIA FAM219B CD1D STPG4 CNKSR2 KLHL36 TGFBRAP1 DYNC2I1 CLK2P1 TNFAIP2 MET ZDHHC9 FLG D2HGDH UBE2E3 TUT1 NIPA2 MAGIX
CACNB3 TMEM35A KRTAP10-3 TCP11L1 AIRE TM7SF2 ARG2 ACTA1 ATCAY SNX22 ZFYVE27 ALKAL1 RTL6 SYT14 GNMT LOC100133150 GHR HBEGF DEPP1 IER3 SLC39A5 SPATA2 SRD5A1 UNC13C TMEM125
DCUN1D3 ARVCF RNF166 ASRGL1 SLC52A2 RPL15 EIF3CL CCNL2 MAGED4B TBC1D13 UTP11 LINC01106 PHF13 FGFR4 AKR1C1 BEX2 TUBA3C PCDHA3 LOC392352 FLVCR1 BRD4 SLC66A2 SPRR1A THNSL1 CCT4
SIRT6 EOLA1 HARS1 OSTF1 ARHGAP27P1 ADIPOR1 PABPC1 SGSM3 LOC284600 IFNL3 OR2M7 CEP15 CACNG2 PASD1 PSMC1P4 ADCY5 CPS1 PLPPR2 SLC2A6 LOC401176 GUCA1B ABCA3 OCIAD2 SPRYD3 APEH
GPN2 TBC1D14 ATP9A IPCEF1 TUBAL3 GRIN2B ATG4B LOC440934 FDPS DDX49 MAN2B2 SLC25A22 SIRT7 BORCS6 NFE2L1 SLC4A9 MAPK8IP3 ZNF233 COMMD9 TMEM61 PCYOX1L DPP9 HCAR2 ARHGAP42 KCNK6
SV2B CHP1 CDK3 GPR157 PIGL OPN1MW BLVRA ALOX15B FERD3L NKX6-3 TTLL1 UPP2 TRIM69 RAPGEF1 IFT122 RARS2 RGS6 PBX4 CDPF1 TUBA3E GBP2 MED24 KCTD14 ACR RAPGEF5
TUBB7P CARS1 ARL3 KRT8P45 SRSF5 SYTL1 SELENOO MPV17L2 P4HTM LOC644189 SPIN2A PITPNM1 CDK15 INPP4A RLIM FAAP20 RABL2A SMIM29 KRT19 PARP6 APOB CHPF WDR83 DHX35 ZC3H12A
MIR1-1HG TRIM7 CEBPE VIPR2 EIPR1 TNFRSF11A SLC35H1 CEACAM20 LOC100131315 ZNF211 LOC391722 WNT9B FLT3 SH2B1 INTS4 CYP4F35P PEBP1 ZFP69 ST3GAL4 FLOT1 PDE6D IFNA1 RPS6KA4 LOC643085 ZFAND2A
ARL2BP SLC31A2 KIF5A STYK1 GTF2H1 STK32A PTER SIGLEC6 HTR3B CETN1 PSMA5 TENT5B CCDC24 SBSN CHRNB4 SYBU RGS20 SH2D4B AKR1B10P1 SMIM11 BASP1 SSTR4 CDC34 WFDC11 NMT1
ZNF239 PDCD4-AS1 CR2 TUBAP2 OR8G1 DYNC1LI1 FARSA YIF1B KDM4D POM121C PSMB7 HIRA MRPS6 TRAPPC12 CASTOR3P ZP2 TTC23L PSMG3 DUSP23 SSU72P1 LAT LOC728327 ZMYND19 FAM221B MAGEA2
KIAA0930 TENM1 RORB CHAC1 DDRGK1 RAB3A LOC390760 IQCC CATSPER4 ADCK2 CYTIP ZNRF2P1 TMEM53 CDC42BPB FEM1A AMTN ANKRD18A CES5A TMEM50A TSG101 DICER1-AS1 POMT2 BLK STRADB MFHAS1
STIP1 AMZ1 KLHDC4 TSKS GDPGP1 TNP2 KRTAP8-1 SERP2 CCDC184 IL4 ZFP57 EIF4A1P6 KLHL25 VILL PMPCA SLC22A31 GTF3A SMKR1 SLMAP MED29 DYRK4 SNHG20 TMEM250 ATAD3A IL13
C1QTNF9 DMAC2 NDST2 PAQR3 PINX1 TLK1 LINC01011 PITPNA VPS11 DCAF11 AGAP3 PSEN2 RASGRF1 MORN4 CDK5RAP1 CLDN16 SPDYA ZNF879 RITA1 TMEM121 BDKRB2 SEC22C PLA1A LOC728470 CHST5
ELOVL3 LY6G6C LOC145837 AKR1C3 KLHL29 GGA3 DNAJB5 NFKBIE MAPK13 FBXW10B RHEBL1 GJB1 DTX4 KYAT1 TOMM40 RPS6KL1 ZNF74 KIF18B TPTE2P1 OR4X2 NOP16 DYNLL1 EPHB6 TMEM14A PPM1J
TMEM150B OR8H1 DNAJB7 UROS MAP3K19 SPATA18 GOLGA6L2 AVL9 LAGE3P1 RBM33 STAT2 NDUFAB1 RFPL3S RAB3D MAGI3 UNC45B EVI5L LOC100132319 FOXB2 IGFN1 ADAMDEC1 WEE2-AS1 DRD1 AMER3 PPIAP31
PARK7 GPR142 C1orf50 PABPC1P2 GABRA6 FBXO10 TMEM63C GLDC NUDT17 HOOK2 BNIP1 TBC1D10A AHCYL2 CABLES1 KCNIP3 RPUSD3 CRIM1 DPP3 GDE1 WARS1 CGB2 KIRREL3 MPHOSPH6 ENDOV SELENOS
OR4D9 TUBGCP2 MYO1C LOC100128361 PPIAL4G RPS6KA3 PLG BIK NMNAT2 DIP2C APBA1 DNAJA4 ACOT8 ZNF565 LOC401357 ZCCHC18 NLRP5 MVK C9orf57 OR2AE1 MALL OLMALINC CMTM4 PPM1G CCDC74B
TOP6BL TUBB4A HES7 ADAM23 LRRC61 SMAP1 KRTAP19-1 FUT1 MZT2B TRIM62 C1orf216 EBP TUBA4B CROCCP2 NAA11 LENG1 ABCC13 ZNF329 ZMIZ2 TMEM208 CHKB COL27A1 ATOH7 CCDC51 DPYSL5
SYNJ1 DNAH2 NFIL3 PAH DUSP2 HSD17B3 ITGAL FZR1 C11orf40 PIP4P1 RIC8A NRBP2 CFL1P1 PIGB APTX GARIN2 BDH1 KRT28 DUSP28 ATP6V1E2 TMEM38A ETV1 PRKCH CCDC171 RASIP1
NRDC RAPSN RAB40C ITIH3 NGRN UBL4A HDAC3 RNF41 STC1 TTC9C PIGV LOC344967 EGLN2 SH3GLB1 ABL2 PTRH1 ASB10 CIMIP2A PLA2G4F KLHDC7A RRP7A GJD3 RBFA ARRDC1-AS1 CHRNA3
OR2G6 PTPRT ATP6V1C1 FARP2 SLC60A1 UCHL1 KSR1 DNAJB2 VDAC1 PLXNA1 EEA1 LRRC14 CD5 PRPS1L1 MAPKBP1 MOV10L1 DIRAS2 SLC61A1 PDE2A ELAVL3 TRAPPC3 ADAM19 TRIM48 SYNDIG1 NCBP2
RABIF TUBA8 TMEM239 ASB15 DEFB115 PSMD3 ELP3 F9 PSMD13 NCS1 PIGH MMAB NUDT18 CEBPB SEMG2 DISP1 MRPS21 CALM2 AOAH SNUPN OR5M9 DUSP18 LRRC4 HSBP1L1 ST3GAL2
SNAP47 SNN LOC100287015 PMVK TACSTD2 DBNDD2 SLC1A1 KRTAP5-2 RASEF KIF25 NKX3-1 HIP1R CFAP157 ZNF767P ULK3 RALGPS1 GIPC3 HTATIP2 SNRNP40 DPF1 ADCY8 SLC38A7 MTLN TULP2 MTNR1A
CES2 MANSC4 SH3GLB2 DGAT2 GGA2 OR1D4 NOP2 DDX41 MUC5AC SLC30A5 NOP56 RMC1 ZNF174 GVINP1 MAPKAP1 PLBD2 CTCFL CRLF1 PFKFB2 ERP29 STK11IP HSPA8 RHBDD3 PMS2P1 AP2S1
C1QTNF9B STRIP1 FOXK2 TPI1 KDM1B CYB5A ASPSCR1 KRTAP4-8 TAS2R41 OTOR SIGLEC17P SLC25A11 RFXAP BATF3 DCSTAMP PTPA C6orf58 SPACA6 MTFR1L CCDC74A ATP6V0D1 GSTT2 FIG4 ITLN1 PLEKHA6
LRRC15 BACE1 CYB561D2 ACTR1B SPMIP9 RABGGTA KIF3C STARD3 B9D2 SRD5A2 PPFIA3 CDC37 POGK KLHDC3 DIPK1B RGPD1 GBA1 TCEAL2 SLC9A1 RIPPLY1 PLAGL2 ENTR1 STX1A DUSP21 PLD6
TMEM222 ELK3 KAT5 PAFAH1B2 FFAR4 SMTNL2 ARHGEF7 NUP42 CPNE7 HMGB3P24 CAPN6 FADS3 C10orf95 TUSC2 DACT3 ACOT4 SCD5 AVEN SLC7A6 TBC1D27P KRT23 CSRNP2 TOM1 CTSLP6 PPP2R2B
PGS1 GMDS HAS1 EYS PGAM4 STK32C ACKR1 KCNB1 INA CATSPERQ PHETA2 LYPD6B ALPI SCN11A NRSN1 OR2W3 ZNRF1 RNPS1 PVRIG MZB1 ALDH4A1 FAM120B SLC38A12 SCAMP1-AS1 SLC48A1
RXFP1 ZFYVE26 FBXL9P LHFPL1 MRGPRX4 WFDC12 SLC6A10PB CAMK1 ZNF506 GRB2 PHOSPHO2 VDAC2 UBE2M BTBD6 CAMK2B CBX3P2 CCR7 LOC730234 GPR63 GABBR2 IQSEC1 PPM1N PAX8 RIMS4 MAGED1
LOC643997 SLC20A2 EXOC3L2 GAN KCNH5 PAK6 ZNF76 PINK1 KRTAP10-8 EFNB3 RHOF CRK LRRN3 INTS10 PTCD2 ADGRB1 C2CD4D LHFPL7 CLTB HINT1 ZNF317 CIMIP6 MORC2 FBXW9 KLKB1
LRP1 TOP1MT MASP2 EMID1 PLEKHJ1 HLA-DRB3 PORCN POLR3H FBXW5 EDARADD NTN3 SERPINA10 ODAD1 SLC4A3 FAM90A27P CHRNA4 LOC645937 CTSE CFAP263 CTPS1 GUK1 DPYSL3 USP21 FADS1 ZZEF1
RALGDS DEFB135 OR2Z1 PTCH2 AHSA1 RAD9A GML LOC100289290 MRGPRD PSME3IP1 POLE4 RAB3C BTBD19 EEF1A1 ATP5MC1P5 SULT4A1 FIBP CACNB1 DOLK NR1H3 BCL2L10 ZDHHC6 TUBA1A CDR2 CSTPP1
ZNF346 CYP2A13 KRT25 LOC642661 PISD ASIP BRCC3 QTGAL PPP3CC FOXD4L3 LOC100287590 ZNF185 LOC100128398 SDC3 WSB2 C1orf159 FARP1 LRRC8A OR5H1 UBE2J2 NT5DC2 B3GALT6 TRIM11 EBNA1BP2 CLN6
CNTNAP3 YIPF1 ARHGEF18 RPP25 TSNARE1 UGGT1 NBPF7P PRPS1 ALG12 OSBP2 ZNF862 SUGP2 TNPO3 TMEM183A ARL17B IMPDH1 CCNQP1 GOLGA2 MAFG LRATD1 SMARCD2 SAMM50 CDKN2D TMPRSS4 SYNGR3
FAM89B TMC7 ACAT1 SLC37A1 BAAT SLC25A26 GOLGA8IP TBC1D3P5 MIB2 POU2AF3 SHISAL1 CSNK2A3 PLEKHM2 SLC12A5 TFR2 ZDHHC14 DENND6B SLC6A20 MIEN1 COTL1 PEBP4 HEXA-AS1 IPPK SLC25A33 SYNPR
PPP2R2C FABP3 TLCD3A CSNK1E CFD MSTO1 CPT1C TMEM127 CYP26C1 APOBEC3A ITPA FAM86JP TCTN2 LOC644762 THRA TATDN2 TIPE1 TNNT2 CPAMD8 TUBB2A ZMYND11 LOC100289361 EIF2AK4 DMWD SEPHS2
KDF1 PCYT2 MARCHF2 DCAF12L1 CHST8 TXNL1 MTCL2 FAM25A FTMT ERG28 SRSF3 TRMU FGL2 CDK5 RP9 FAHD1 EPHA7 SELENOH ORC3 LOC402644 SPAM1 NSG2 HNF1B C2orf76 MRPS18B
TXLNA IGSF23 PGAM1 DNAAF10 ZNF605 BRD9 MOB1B GPATCH3 GAS6 AGBL3 NFX1 ZDHHC3 SEMA4A TERT TUBG1 CD209 LOC100133315 BDNF-AS TMEM234 CNST BZW1 HRAS PIGZ HLA-DRB1 LOC100133091
LOC728392 CNP TBX21 BASP1-AS1 ADAD1 ZNF785 ABAT GPAT2 RNF34 KEAP1 YWHAZ OPA3 TPM3 CRHR2 UCK2 CFAP251 ARHGAP8 SMTNL1 SMIM1 OPTN SSBP4 NAGK UNC119 PTH2 CCT2
ANKZF1 ANKRD54 TRPV6 C2CD4C PKP1 SIM2 CAMK4 DGCR5 TMEM147 FETUB OTUB2 OR52W1 LARGE1 IL2RB TUBB4B UBC ASB6 TADA2B FGF4 ZYG11A COX6B2 RND1 DEFB126 FAM156A GNB5
EIF2AK1 OR6T1 INE1 REDIC1 ALAS1 PEX16 WDR81 DCTPP1 NIT2 ATP12A LRRC4C LAD1 SH2D4A ANKRD33 LOC100128775 ARHGEF9 CRHR1 LOC100190986 SIAE PLEKHG7 GPAT4 ACOT7 ADCY9 PTDSS2 TMPRSS15
ARF3 PLAAT5 TAAR5 POLB C12orf75 TNFAIP8 VIT FOXJ2 TAS2R30 STAB2 ASAH1 PSMD9 SURF2 GPBAR1 SVOP DALRD3 LCE6A IFFO2 IL10RB-DT PYDC1 MCRS1 RPLP0P2 OR3A3 DISP2 RAB15
PDCD2L RGS14 TADA3 OR2F1 ATG9B NLE1 TTC31 NHERF4 TRPV5 TSPAN14 VDAC1P1 KBTBD11 MAEA CPNE2 FAM219A LRRIQ3 MARK4 FBXO44 YARS1 DOC2A LDHAL6A SELENOW COQ6 NFATC2IP LOC100129616
PLA2G4D LOC100129321 ABCC8 BMAL2 WDR1 MX2 MAT1A BEX4 GSK3B LRRC69 MAP7D1 ATP6V1D VPS8 GIPC2 LOC100270746 CYP21A2 TTC16 AKR1A1 BABAM2 CORO2A NATD1 PITRM1 PATE3 MFSD6L HELZ2
LINC02875 RIPPLY3 SPIN2B ANKRD34B LOC100287525 AQP7 CRAMP1 GRM7 STS APOC3 NT5DC3 MADD CRYBB2 POU2F3 LOC644450 FAM149A GRIN3B FN3KRP KBTBD4 PCDHB17P ANP32A-IT1 NDUFV1 PWWP3B RASA3 UFM1
BSCL2 RTBDN SS18L2 PRH1 ACTR1A LPA ZKSCAN8 KLHL40 NEDD8 A4GALT ENPP7 LCE3D YPEL1 ADCY6 PIANP TRPM5 RCAN1 FIGLA CRMP1 PAGE4 DCT CYP2J2 ASB13 NPRL2 ANTKMT
PART1 OR6C76 SPOUT1 NKX2-6 ARLN VPS4A TENM4 ZNF365 SIRPA KIF3B VPS28 ILDR1 RNF32-DT CAMTA2 LOC646626 KRTAP20-3 ME3 TYW5 LOC729683 LOC342541 DMTN CCDC122 TUBB2B ZBTB11-AS1 B4GALT3
ECEL1 UBAP1 EOLA1-DT FGF7 FHL2 DHRS1 PCBP4 INPP5K OR1A1 LRRC27 C12orf76 SLC29A3 MAP1S ARL2 DCTN3 SMPX PSMB1 LCN1 TMEM11 PROC NHERF2 SLC35G4 RAB35 SLC35D1 LOC100132644
IDS MGA GPI CDKL1 AGAP1 XKRY TDRD10 PRKCB TUSC1 RBP4 ATG16L2 ARFIP2 OR51I2 GPKOW RPS4Y1 LACTBL1 TBC1D30 PHOSPHO1 CYSTM1 KRTAP19-6 UVSSA SCAMP3 HTR3D SSBP3 FLJ22184
CELF6 RHOV SLC16A2 SAA2 PRICKLE4 S100A10 KLK6 JAKMIP2 MGRN1 FAM120A2P TMEM70 EPOR PFDN2 ARHGAP22 LOC401127 S1PR3 OR1N1 ARHGAP23 LOC145783 EXOC3 NAA20 HTR6 CNFN UIMC1 DDX10P2
SPPL3 MAG CCT8L2 B4GALT5 TMEM184C ADAM32 FAM151A MCAT LEFTY1 MYL2 ACOT2 LRRC2 TPI1P2 UPF2 IQSEC2 HCAR3 SLC17A7 CREB3 PTPRF TMEM9B LTA LRRC66 SLC35C1 HTR1E LOC729739
NTHL1 TMEM198 GPR68 WDR54 LRRK1 FLJ30679 CFAP119 TMEM134 OR1D2 CCND3 CHRM1 OPN1LW ZNF689 CRTAM RBBP8NL AP2A2 ANKRD13C-DT ERG ZNF582 KRTAP10-6 ICMT DNAJB12 OPRK1 C3orf85 TMEM169
FAM95C KCNF1 FCN1 TOMM40L NHLRC1 CCDC107 MRPS2 ARHGEF4 WDR73 CATSPERT SRD5A3 TYSND1 R3HCC1 UBE2L6 TNFSF11 FBXO42 ENTPD3 STXBP5 SPRING1 BMS1P1 PTGES2-DT HECW2 LYLDT1 RAB11FIP4 CD24
CFAP144P1 LHX3 EIF2B5 HINFP MAP1LC3B NICN1 HLA-DRB4 LYRM9 RAB5IF IMPG1 CLCN7 KRTAP20-1

Gene set: layer V of area 35c
